# HP_DEHYDRATION

Organism: Homo sapiens
Source: MSigDB 2026.2.Hs, Human Phenotype Ontology

Dehydration

Members (115):
- CLMP (CXADR like cell adhesion molecule)
- LAMB3 (laminin subunit beta 3)
- IGHM (immunoglobulin heavy constant mu)
- LRRC8A (leucine rich repeat containing 8 VRAC subunit A)
- OCRL (OCRL inositol polyphosphate-5-phosphatase)
- TCF3 (transcription factor 3)
- ATP1A2 (ATPase Na+/K+ transporting subunit alpha 2)
- SPI1 (Spi-1 proto-oncogene)
- AQP2 (aquaporin 2)
- PDX1 (pancreatic and duodenal homeobox 1)
- ATP1A3 (ATPase Na+/K+ transporting subunit alpha 3)
- OXCT1 (3-oxoacid CoA-transferase 1)
- MMAA (metabolism of cobalamin associated A)
- GCK (glucokinase)
- MMUT (methylmalonyl-CoA mutase)
- NR3C2 (nuclear receptor subfamily 3 group C member 2)
- STAT3 (signal transducer and activator of transcription 3)
- NEUROG3 (neurogenin 3)
- NLRP3 (NLR family pyrin domain containing 3)
- CYP24A1 (cytochrome P450 family 24 subfamily A member 1)
- ACAD8 (acyl-CoA dehydrogenase family member 8)
- CD79A (CD79a molecule)
- EHHADH (enoyl-CoA hydratase and 3-hydroxyacyl CoA dehydrogenase)
- ABCC8 (ATP binding cassette subfamily C member 8)
- CDKN1B (cyclin dependent kinase inhibitor 1B)
- CLPB (ClpB family mitochondrial disaggregase)
- MAN2B2 (mannosidase alpha class 2B member 2)
- EPCAM (epithelial cell adhesion molecule)
- CLCNKB (chloride voltage-gated channel Kb)
- CFTR (CF transmembrane conductance regulator)
- ASPRV1 (aspartic peptidase retroviral like 1)
- MMAB (metabolism of cobalamin associated B)
- LAMA3 (laminin subunit alpha 3)
- SLC26A3 (solute carrier family 26 member 3)
- SLC5A1 (solute carrier family 5 member 1)
- SLC5A2 (solute carrier family 5 member 2)
- SCN2A (sodium voltage-gated channel alpha subunit 2)
- SCNN1B (sodium channel epithelial 1 subunit beta)
- IGLL1 (immunoglobulin lambda like polypeptide 1)
- HSD3B2 (hydroxy-delta-5-steroid dehydrogenase, 3 beta- and steroid delta-isomerase 2)
- KCNJ1 (potassium inwardly rectifying channel subfamily J member 1)
- BSND (barttin CLCNK type accessory subunit beta)
- TGM1 (transglutaminase 1)
- HYMAI (hydatidiform mole associated and imprinted)
- MPV17 (mitochondrial inner membrane protein MPV17)
- MT-TL2 (mitochondrially encoded tRNA leucine 2 (CUN))
- NDUFAF6 (NADH:ubiquinone oxidoreductase complex assembly factor 6)
- SCNN1A (sodium channel epithelial 1 subunit alpha)
- LAMC2 (laminin subunit gamma 2)
- ATP6V1B1 (ATPase H+ transporting V1 subunit B1)
- CA12 (carbonic anhydrase 12)
- ACSF3 (acyl-CoA synthetase family member 3)
- NIPAL4 (NIPA like domain containing 4)
- SLC12A1 (solute carrier family 12 member 1)
- FCGR2A (Fc gamma receptor IIa)
- TGFB1 (transforming growth factor beta 1)
- INS (insulin)
- DBH (dopamine beta-hydroxylase)
- SCNN1G (sodium channel epithelial 1 subunit gamma)
- AGXT (alanine--glyoxylate aminotransferase)
- CD79B (CD79b molecule)
- ACAT1 (acetyl-CoA acetyltransferase 1)
- VPS33B (VPS33B late endosome and lysosome associated)
- PCCA (propionyl-CoA carboxylase subunit alpha)
- RHOBTB2 (Rho related BTB domain containing 2)
- ALOXE3 (arachidonate epidermal lipoxygenase 3)
- ALOX12B (arachidonate 12-lipoxygenase, 12R type)
- CYP4F22 (cytochrome P450 family 4 subfamily F member 22)
- EIF2AK3 (eukaryotic translation initiation factor 2 alpha kinase 3)
- SULT2B1 (sulfotransferase family 2B member 1)
- ABCA12 (ATP binding cassette subfamily A member 12)
- CACNA1A (calcium voltage-gated channel subunit alpha1 A)
- MEN1 (menin 1)
- CYC1 (cytochrome c1)
- ERCC6 (ERCC excision repair 6, chromatin remodeling factor)
- MMADHC (metabolism of cobalamin associated D)
- LIPN (lipase family member N)
- UNC45A (unc-45 myosin chaperone A)
- CYP11A1 (cytochrome P450 family 11 subfamily A member 1)
- SLC1A3 (solute carrier family 1 member 3)
- IVD (isovaleryl-CoA dehydrogenase)
- SPINK5 (serine peptidase inhibitor Kazal type 5)
- MMACHC (metabolism of cobalamin associated C)
- SLC34A1 (solute carrier family 34 member 1)
- CYP11B2 (cytochrome P450 family 11 subfamily B member 2)
- CDKN2B (cyclin dependent kinase inhibitor 2B)
- NR0B1 (nuclear receptor subfamily 0 group B member 1)
- CLCNKA (chloride voltage-gated channel Ka)
- PKHD1 (PKHD1 ciliary IPT domain containing fibrocystin/polyductin)
- GATM (glycine amidinotransferase)
- PIK3CD (phosphatidylinositol-4,5-bisphosphate 3-kinase catalytic subunit delta)
- KCNJ11 (potassium inwardly rectifying channel subfamily J member 11)
- LCT (lactase)
- HMGCL (3-hydroxy-3-methylglutaryl-CoA lyase)
- PIK3R1 (phosphoinositide-3-kinase regulatory subunit 1)
- SLC22A5 (solute carrier family 22 member 5)
- SLC2A1 (solute carrier family 2 member 1)
- ATP6V0A4 (ATPase H+ transporting V0 subunit a4)
- MRPS28 (mitochondrial ribosomal protein S28)
- PCCB (propionyl-CoA carboxylase subunit beta)
- STX3 (syntaxin 3)
- AVPR2 (arginine vasopressin receptor 2)
- EGFR (epidermal growth factor receptor)
- KRT10 (keratin 10)
- NHEJ1 (non-homologous end joining factor 1)
- ZFP57 (ZFP57 zinc finger protein)
- DNM1L (dynamin 1L)
- CTNS (cystinosin, lysosomal cystine transporter)
- PLAGL1 (PLAG1 like zinc finger 1)
- MCEE (methylmalonyl-CoA epimerase)
- BLNK (B cell linker)
- MYO5B (myosin VB)
- SDR9C7 (short chain dehydrogenase/reductase family 9C member 7)
- NARS2 (asparaginyl-tRNA synthetase 2, mitochondrial)
- AK2 (adenylate kinase 2)

Exact source: HP:0001944
